Organism: Homo sapiens
Source: Enrichr library Rummagene transcription factors
Set type: gene sets mined from supplementary tables of open-access papers
Resource: https://rummagene.com/

Genes (34):
- TRA2A (transformer 2 alpha homolog)
- DPF2 (double PHD fingers 2)
- SIN3A (SIN3 transcription regulator family member A)
- CSNK2A1 (casein kinase 2 alpha 1)
- RRP9 (ribosomal RNA processing 9, U3 small nucleolar RNA binding protein)
- SSB (small RNA binding exonuclease protection factor La)
- RPS21 (ribosomal protein S21)
- PLRG1 (pleiotropic regulator 1)
- SUGP2 (SURP and G-patch domain containing 2)
- NUP153 (nucleoporin 153)
- WBP11 (WW domain binding protein 11)
- ACAT2 (acetyl-CoA acetyltransferase 2)
- RBM15 (RNA binding motif protein 15)
- KIF4B (kinesin family member 4B)
- ARID1A (AT-rich interaction domain 1A)
- SEPHS1 (selenophosphate synthetase 1)
- SSBP3 (single stranded DNA binding protein 3)
- OGT (O-linked N-acetylglucosamine (GlcNAc) transferase)
- SF3A1 (splicing factor 3a subunit 1)
- KIF4A (kinesin family member 4A)
- DCAF7 (DDB1 and CUL4 associated factor 7)
- USP7 (ubiquitin specific peptidase 7)
- WDHD1 (WD repeat and HMG-box DNA binding protein 1)
- SMCHD1 (structural maintenance of chromosomes flexible hinge domain containing 1)
- LIG3 (DNA ligase 3)
- TCEA1 (transcription elongation factor A1)
- CSNK2A3 (casein kinase 2 alpha 3)
- GSE1 (Gse1 coiled-coil protein)
- ZMYM2 (zinc finger MYM-type containing 2)
- ZFR (zinc finger RNA binding protein)
- PBRM1 (polybromo 1)
- CSTF3 (cleavage stimulation factor subunit 3)
- ZNF281 (zinc finger protein 281)
- POLDIP3 (DNA polymerase delta interacting protein 3)

Set: PMC8202205-NIHMS1706275-supplement-Table S5.xlsx-GATA6-enriched proteins-Unnamed 4 GATA6
Study: PMC8202205
